# nuclear periphery

Organism: Homo sapiens
Source: Harmonizome dataset COMPARTMENTS Curated Protein Localization Evidence Scores
Set type: cellular component
Association: protein-cellular component associations by integrating evidence from manual literature curation
Measurement: association by literature curation

The portion of the nuclear lumen proximal to the inner nuclear membrane. (Gene Ontology, GO_0034399)

Genes (96):
SATB1, ATXN7, MATR3, PHB2, NCOR2, PML, ATN1, SCAF8, PSIP1, GFI1, ATF7, RUVBL2, RUVBL1, PRPF40A, PHF5A, CENPW, CENPF, NUMA1, ATXN1, SUV39H1, POLA1, BLM, SRPK1, TEP1, ALOX5,
MYB, SMC3, ZNF350, SFPQ, THOC1, NUP205, KIN, DNMT3A, AKAP8, NTRK1, HAT1, HLCS, SMARCAD1, TP53, TPR, SPARC, MEN1, SNW1, SPTBN4, RUNX1T1, LMNA, GFI1B, SRRM1, CLIC4, NUP93,
DCAF7, ZNF703, ERCC8, ARFGEF1, CHMP1A, PHACTR3, YEATS4, OGG1, NUP107, MAPT, AKAP8L, NUP98, TGFB1I1, MAEA, NUP153, KIF4A, MBD1, FIGN, NARF, HNRNPM, GHRHR, ATF4, LMNB1, CAD, NUFIP1,
SP100, TENM1, NSMF, CASK, NONO, PSMA6, UHRF1, MAP2, PIAS4, GMCL1, RNASEL, ANP32D, EIF6, LMNB2, PRKCD, AHCTF1, CXXC1, JAK2, CEBPB, ZNF326, PRKCZ
